Organism: Danio rerio
Source: FishEnrichr library GO Biological Process GeneRIF Predicted zscore
Set type: genes predicted for the term from their co-expression with genes already linked to it

Genes (79):
slc17a7a slc5a12 cacna1ab pappa2 nme2a akt2 kitlga cep290 elovl4b six3b erbb2 quob LOC101883726 pkd2 myo18aa piezo1 jam3b pax6b runx1 rhol thrb pax6a pdgfrb epas1b qkia
smad1 myo1cb rbp3 fus dusp6 slc6a9 dclk2a pgk1 foxo3b unc119a1 six7 cacna1aa gatd3l irx4a vsx1 guca1ab.1 mlc1 hbaa1 ndrg4 rab11a inhbb tfap2a gas6 foxo4 lrp2a
zbtb4 slc12a3 slc4a2a opn4.1 clu fzd2 slc26a6l1 cntn1b myh10 arhgap1 ren wls opn1lw2 hs3st3l macf1a ctsk rho zeb1b vdac2 opn1lw1 ndrg1b otx2b pde6c cdc14aa tbx2b
c1qtnf4 rtn4a cdh2 crb1

Set: posterior lateral line nerve development (GO:0048918)
